Organism: Homo sapiens
Source: Harmonizome dataset PFOCR Pathway Figure Associations 2023
Set type: pathway

Genes (11):
APAF1 BAX HDAC1 HDAC10 HDAC2 HDAC3 HDAC4 HDAC5 HDAC6 HDAC7 HDAC9

Set: PMC2897904__F1
Proposed mechanisms of HDACi-induced apoptosis in colon cancer cells involving the mitochondrial pathway (Pathway Figure Optical Character Recognition, )
Study: PMC2897904
Link: https://pfocr.wikipathways.org/figures/PMC2897904__F1.html
